# follicular thyroid carcinoma

Organism: Xenopus tropicalis
Source: Alliance of Genome Resources disease annotations
Evidence codes: IEA electronic annotation

A differentiated thyroid gland carcinoma that has material basis in follicular cells.

Associated genes (4):
- nras (neuroblastoma RAS viral (v-ras) oncogene homolog): implicated via orthology, IEA based on NRAS (Hsa)
- prkar1a (protein kinase cAMP-dependent type I regulatory subunit alpha): implicated via orthology, IEA based on Prkar1a (Mmu)
- pten (phosphatase and tensin homolog): implicated via orthology, IEA based on Pten (Mmu)
- thrb (thyroid hormone receptor, beta): implicated via orthology, IEA based on Thrb (Mmu)

Further genes annotated to more specific terms (3):
cbx7, ndufa13, timm44

Identifier: DOID:3962
Synonyms: follicular adenocarcinoma; follicular adenocarcinomas; follicular adenocarcinoma, well differentiated; follicular carcinoma; follicular carcinoma of the thyroid gland; follicular thyroid carcinomas
Parent terms: is a differentiated high-grade thyroid carcinoma
Child terms with annotated genes: oncocytic carcinoma of the thyroid (3)
